Disease: maxillary sinus squamous cell carcinoma
Species: Rattus norvegicus
Database: Alliance of Genome Resources disease annotations
Description: A squamous cell carcinoma that is located in the maxillary sinus.
Identifier: DOID:7910
Synonyms: epidermoid carcinoma of the maxillofacial sinus
Parent terms: is a maxillary sinus cancer; is a squamous cell carcinoma
Evidence codes: IEA electronic annotation

Associated genes (1):
- Cdkn1a (cyclin-dependent kinase inhibitor 1A): marker via orthology, IEA based on CDKN1A (Hsa)
